microRNA set: neural crest cell development (GO:0014032)
Species: Rattus norvegicus
Database: miEAA, GO Annotations indirect mature

microRNAs (2):
- rno-miR-290
- rno-miR-101a-3p
